# FRMD6-AS1

Organism: Homo sapiens
Source: Enrichr library lncHUB lncRNA Co-Expression
Set type: genes whose expression correlates most with the named gene across public RNA-seq samples
Resource: https://amp.pharm.mssm.edu/lnchub/

Genes (100):
ABL2, ADAM20, ADNP, AFG2A, ALMS1, ANKRD26, ANKRD30A, ASH1L, ATG14, BRWD1, BTRC, C20orf144, CATSPERT, CCP110, CEP350, CEP97, CHD6, CHD8, CT62, DCAF16, DCDC1, DENND1B, DNAH14, DUX4, ESR1,
EVL, EXOC6B, FAM20B, FANCM, FEM1B, FRMD6, G2E3, GATA3, GLI3, GON4L, GREB1L, GSK3B, HDGFL3, HECTD2, HMGXB4, INTU, IQCJ, KCTD15, KIAA0586, KTN1, LDLRAD3, MAP4K5, MCC, MIPOL1, MPP3,
MRTFB, NBPF4, NBPF6, NEK10, NOTCH2NLA, OR13G1, OR14A2, OTUD7B, POGZ, POTEC, POTED, PRLR, PTPDC1, QSER1, RABEP1, RNF2, RO60, RPS6KA5, SIN3A, SPICE1, SRPK2, ST6GALNAC2, STH, SUPT16H, TBC1D9,
TFAP2A, TOGARAM1, TRIM32, TRIM45, TRPS1, TTC6, TUBGCP5, TULP4, UBXN7, USP17L7, VPS8, WDR20, ZBED6, ZBTB37, ZNF236, ZNF407, ZNF543, ZNF549, ZNF552, ZNF587B, ZNF594, ZNF624, ZNF638, ZNF829, ZSCAN20
